Gene set: Abetalipoproteinemia
Species: Homo sapiens
Database: Enrichr library DisGeNET
Set type: genes associated with a disease
Resource: https://www.disgenet.org

Genes (44):
FABP1, APOE, CD34, MTTP, PTP4A3, PANK2, PTPN12, CRLF2, EBI3, PCSK9, EPHA4, HIF1A, IVNS1ABP, P4HB, PRL, SAR1B, HADHB, BCR, LGALS1, PTPN1, ABL2, IL18R1, MT1B, KEL, F7,
CDKN1B, NPM1, APOB, PTPN11, BMI1, CBL, HADHA, CIB1, PECAM1, PIK3C2A, CCL2, VPS13A, KMT2A, EVPL, PDGFRA, SMR3B, RN7SL263P, ALK, ABL1
